# calcinosis

Organism: Drosophila melanogaster
Source: Alliance of Genome Resources disease annotations
Evidence codes: IEA electronic annotation

A calcium metabolism disease that is the result of the formation of calcium deposits in any soft tissue.

Associated genes (23):
- Alp1 (Alkaline phosphatase 1): implicated via orthology, IEA based on PHO8 (Sce)
- Alp5 (Alkaline phosphatase 5): implicated via orthology, IEA based on PHO8 (Sce)
- arm (armadillo): marker via orthology, IEA based on CTNNB1 (Hsa)
- Egfr (Epidermal growth factor receptor): marker via orthology, IEA based on ERBB2 (Hsa)
- Alp9 (Alkaline phosphatase 9): implicated via orthology, IEA based on PHO8 (Sce)
- Chd64 (Chd64): marker via orthology, IEA based on Tagln (Rno)
- Alp11 (Alkaline phosphatase 11): implicated via orthology, IEA based on PHO8 (Sce)
- CG31704 (uncharacterized protein): implicated via orthology, IEA based on SPINK1 (Hsa)
- Gpxl (Glutathione peroxidase-like): implicated via orthology, IEA based on GPX1 (Hsa)
- Alp7 (Alkaline phosphatase 7): implicated via orthology, IEA based on PHO8 (Sce)
- Alp4 (Alkaline phosphatase 4): implicated via orthology, IEA based on PHO8 (Sce)
- CG5023 (uncharacterized protein): marker via orthology, IEA based on Tagln (Rno)
- CG7560 (uncharacterized protein): implicated via orthology, IEA based on MTHFR (Hsa)
- phu (phurba tashi): implicated via orthology, IEA based on PHO8 (Sce)
- Alp2 (Alkaline phosphatase 2): implicated via orthology, IEA based on PHO8 (Sce)
- Alp8 (Alkaline phosphatase 8): implicated via orthology, IEA based on PHO8 (Sce)
- SPARC (Secreted protein, acidic, cysteine-rich): marker via orthology, IEA based on SPARC (Hsa)
- Alp6 (Alkaline phosphatase 6): implicated via orthology, IEA based on PHO8 (Sce)
- Mp20 (Muscle protein 20): marker via orthology, IEA based on Tagln (Rno)
- Alp12 (Alkaline phosphatase 12): implicated via orthology, IEA based on PHO8 (Sce)
- brm (brahma): marker via orthology, IEA based on Smarca4 (Rno)
- Alp10 (Alkaline phosphatase 10): implicated via orthology, IEA based on PHO8 (Sce)
- dpp (decapentaplegic): marker via orthology, IEA based on BMP4 (Hsa)

Further genes annotated to more specific terms (52):
ATPsyndelta, CG11164, CG13690, CG2691, CG30103, CG30105, CG31145, CG3165, CG32264, CG42249, CG5902, CG7536, CG9701, ClC-c, Ent1, fal, fs(1)h, Gel, LBR, Lsm11, N, Naa60, NaPi-III, nec, NT5E-2,
Pgant9, Pi3K21B, PolG2, Pvf1, Pvr, PXo, qua, Sod1, Sod2, Sod3, Spn27A, Spn28B, Spn28Da, Spn28F, Spn31A, Spn38F, Spn42Dc, Spn42Dd, Spn43Aa, Spn47C, Spn53F, Spn55B, Spn88Ea, Spn88Eb, tobi,
veil, Vkor

Identifier: DOID:182
Synonyms: calcinoses; Microcalcification; Microcalcifications; Microcalcinoses; Microcalcinosis; pathologically calcified structure
Parent terms: is a calcium metabolism disease
Child terms with annotated genes: basal ganglia calcification (14); hyperphosphatemic familial tumoral calcinosis (2); hereditary arterial and articular multiple calcification syndrome (27); Greenberg dysplasia (1); nephrocalcinosis (6); diffuse idiopathic skeletal hyperostosis (1); Calcification of Aortic Valve (1)
